Transcription factor: DOT1L (DOT1 like histone lysine methyltransferase)
Species: Homo sapiens
Database: ChEA3 tissue library, osteoblast
Content: genes co-expressed with the factor in samples of this tissue

Co-expressed genes (300):
VAV2, POM121, SLC25A22, USP36, POM121C, TENT4A, REXO1, FURIN, CARM1, FBRS, ARHGEF1, MED15, FGD1, TMEM256-PLSCR3, PPP6R1, CLCF1, BRD9, MIDN, CH17-12M21.1, CSNK1E, TESK1, SACK1G, CEP170B, CAPN15, MSTO2P,
DHX38, SCAF4, NAB2, XPO6, GAPDHP40, RHOT2, ACTBP2, MAP7D1, KIF7, GATAD2A, SYVN1, ACTG1P12, PRR12, GAPDHP69, TAFA3, FRS3, NOG, GPSM1, INPP5E, GAPDHP63, BRD2, PLCB3, RIPOR1, MOB3A, ATN1,
PPARD, PCNX3, PRR14, TNPO2, SETD1A, SEPTIN9, PRRC2A, NACC1, FBXL6, BRD4, TSC22D4, PXN, STRN4, KLHL17, JUN, RPS3AP50, CNN2P4, GAPDHP67, ACTG1P19, CCDC74B, MMP3, ADRA1D, NFKBID, TAF4, RP11-12M9.4,
GLYR1, MARK2, PROSER3, CYCSP39, VASN, AC007919.18, TCF3, LMF2, AC019097.7, ACTBP9, DLX2, GAPDHP31, RP11-665C16.9, VEGFC, GAL, PRKCSH, CHERP, ZC3H4, SLC9A1, HCFC1, ACTBP8, CACTIN, DAMA-236L13.20, LYL1, DGCR8,
HBZP1, CLDN4, DENND4B, DAZAP1, PPP1R2C, CBLN2, SELENON, ARID1A, KMT2B, ZNF598, DDN, NRBF2P3, PPRC1, TBX2, FRMD3, GLI2, DUSP7, TSPY5P, SETD1B, ARHGAP33, KCTD13, LGMNP1, PPIL2, ALDOAP2, MGRN1,
REN, SST, KLC2, EIF4G1, EFS, ZYX, RP11-77K12.1, PCBP4, ARFGAP1, FAAP100, AC009065.1, SLC35F3, MEMO1P3, RP11-18B16.1, LDHAP7, AC096579.13, KYNUP1, LA16C-3G11.7, EEF1A1P29, KRI1, SRRM1, EHD1, ITGB1P1, EP400, ATP13A1,
ZDHHC8, ZNF777, TMEM86B, ID1, GAPDHP38, GOT2P2, SLX4, TUBB2BP1, RP11-385M4.3, ARHGEF40, RPL5P8, RTL8C, ACTBP11, ACTBP1, GAPDHP65, EPN2, KRT19P1, CBARP, EPN1, PLOD3, RGMB, LARP4B, CCNK, MT1M, CCDC9,
AC002985.3, MLLT1, LRRC38, KRT8P18, IER2, KDM2A, PRCC, SCAF1, SLC25A5P1, PSG5, RUSC1, SAMD11, ABHD17AP9, AVP, CASP3P1, CBX1P4, CTD-2533G20.1, MIMS3P, LCE2B, LINC00265-3P, NDUFB11P1, OR10G5P, PRR13P4, RP1-232L24.2, RP11-170N16.1,
RP11-434D2.11, RP11-583F24.6, RP11-598O12.1, RP5-984P4.1, RPL12P48, RPL21P47, RPL30P10, RPL35AP15, RPS26P56, SAPCD2P2, TMEM161BP1, TRBV11-3, ZNF92P2, HNRNPA1P2, HNRNPCL4, ZDHHC18, PSPC1P2, SRRT, LRCH4, SRCAP, MT1X, IVL, SAFB, ZNF384, AGPAT3,
PKMP2, NPM1P22, TICAM1, ZBTB17, C2orf69P2, CHCHD3P2, HSPD1P15, KB-1090H4.2, RP4-792G4.3, ATXN2L, PHRF1, SPHKAP, SNRPGP2, WIZ, IL17RE, TLNRD1, MYD88, NCOR2, DLL4, MEAK7, MPP3, ERF, PPP1R9B, SAP25, TRAPPC14,
CENPT, FHIP2B, RPL26P3, ARHGDIA, MT1B, RP11-424C20.2, TAF6, MYADM, RP11-339A7.1, RP11-333A23.2, ZNF710, ENG, KRTAP2-2, RP11-615I16.1, RP11-345J13.1, RPS26P43, GRK2, CLASRP, CNTROB, UCN2, TMED10P2, SMARCA4, BCL7B, BCAR1, SLC17A9,
PTBP1P, NCLN, RP11-302M6.4, EIF4H, AKT1, MCM3AP, UBTF, FOSL1, MTCO1P2, CPXCR1, HMGB1P42, RPL12P26, NOP56P1, FBRSL1, BRD1, CASP2, DYNLL1P6, RP11-262M14.2, TMEM252, HNRNPA1P26, BCAR1P1, BCAR1P2, CNOT3, EIF4EP3, UBAP2L
